Organism: Homo sapiens
Source: ChEA3, Enrichr query co-occurrence library
Content: the 300 genes that most often appear with the factor in gene lists submitted for enrichment analysis

Co-occurring genes (299):
SOX17, CLDN5, KDR, CDH5, TINAGL1, DLEC1, ESAM, ID1, EGR1, COL4A1, ID3, PXDN, PLVAP, RAMP2, VWF, ENG, COL4A2, TIE1, EGFL7, IGFBP3, TEK, CD93, GNG11, BHLHE40, KLF2,
FOS, SOX7, CAV1, EPAS1, COL1A1, BGN, THBD, CAVIN2, CD34, CLEC14A, CCND1, TMEM204, PTPRB, ETS1, ADGRL4, FLT1, NRP1, EMCN, SPARC, IGFBP7, LMO2, APLNR, APOE, CXCR4, MMRN2,
RASIP1, IGFBP4, HEY1, PECAM1, HSPB1, AQP1, CCN2, KLF4, ACTA2, PTP4A3, EDNRB, MCAM, S1PR1, GJA4, NCOA3, IFITM3, ADGRF5, CXCL10, SGK1, HOOK2, ROBO4, IGFBP2, TIMP3, COL3A1, COL15A1,
DDR2, EFNA1, MGP, DDIT4, IGFBP5, ATF3, COL6A2, CDKN1A, MRTFA, ADAMTS1, PLXND1, CXCL12, CCN1, TGFBI, JUNB, BCL6B, JUN, SOCS3, ICAM2, TAGLN, TMEM100, CXXC1, DUSP12, SMAD6, CCL2,
VIM, COL18A1, DLL4, LDB2, LTBP4, TBX2, LGALS1, ACVRL1, G0S2, EMP1, CEBPA, PLPP3, THBS1, TXNIP, COL1A2, FGD5, TNS1, GATA2, STAB1, GIMAP4, NANOS3, TGM2, NHERF2, TNC, AKAP12,
EFEMP1, GPX3, CEBPB, MYL9, FAM43A, COL5A1, FOXC1, TM4SF1, MEF2C, COL6A1, NID1, ITM2C, DCN, RHOJ, PDGFB, CNRIP1, ARHGDIB, F2R, NR4A1, NOTCH1, SERPINE2, FLI1, SMIM29, ECSCR, PLTP,
MFAP4, HLX, SPARCL1, LRRC32, PDGFRB, HIC1, IGFBP6, CYYR1, CALCRL, SERPING1, MYCT1, PXMP2, FOSB, CAVIN1, PDK4, ARHGEF15, NOTCH4, SERPINB8, LUM, PDGFRA, ADCY4, CD74, IGF2, LRG1, GJA1,
S100A9, RASGRP3, ALPL, ZFP36, LPL, IER3, FBN1, HTRA1, TIMP1, ERG, COL5A2, SHE, GBP2, ANGPTL4, FSCN1, ICAM1, HHEX, OLFML3, RGS2, SFRP2, POLR2D, VSIG2, FLT4, PCOLCE, FXYD5,
NRARP, DUSP6, RGS5, HECA, IRX3, PGF, CRIP2, SHANK3, DYSF, PDE2A, EBF1, GDF15, BTG2, ADM, COLEC11, LIMS2, SERPINH1, RHOB, CD44, LOXL1, LGALS3BP, SLC38A1, BMP4, CEBPD, PHLDA1,
CYP1B1, HSPG2, FZD2, COL6A3, MAFB, ARID4A, AURKB, ARAP3, LOX, FN1, TSPAN18, NFKBIA, LGALS3, NR2F2, MMP2, ENPP2, MSX1, PCDHB16, DPYSL2, KANK3, C1QB, RGCC, INHBB, FCER1G, AFAP1L1,
MLF2, PLPPR3, THY1, EVA1B, PRSS23, CA4, BMP6, SNAI2, ANXA3, EGR2, S100A8, TGFBR3, EFNB2, SEMA3F, CELSR1, GSN, C3, LAMA4, GADD45B, ACKR3, GUCY1A1, ADGRA2, FZD4, CD14, LOXL2,
AHNAK, MECOM, TBX3, IRF7, CYGB, GADD45G, C1QA, CCND2, LAPTM5, LYVE1, NOTCH3, GBP4, CRYAB, CRISPLD2, DHRS3, CAV2, MGLL, H19, ADGRE5, ELK3, EDN1, RASD1, OSER1, DLK1

Transcription factor: SOX18 (SRY-box transcription factor 18)
